# Prop1 (paired like homeodomain factor 1)

Organism: Mus musculus
Source: RegNetwork

Targets (7):
Or1x2, Ctnnb1, Ctnnbip1, Notch2, Cby1, Or1ad6, Lef1
